Organism: Homo sapiens
Source: DisGeNET, curated associations
Class: Congenital Abnormality

Associated genes (28):
- NAT2 (N-acetyltransferase 2): score 0.30; CTD; 1 papers
- BHMT (betaine--homocysteine S-methyltransferase): score 0.30; CTD; 1 papers
- CSF2 (colony stimulating factor 2): score 0.30; CTD; 1 papers
- CYP1A2 (cytochrome P450 family 1 subfamily A member 2): score 0.30; CTD; 1 papers
- FOLR1 (folate receptor alpha): score 0.30; CTD; 1 papers
- FOLR2 (folate receptor beta): score 0.30; CTD; 1 papers
- GLI3 (GLI family zinc finger 3): score 0.30; CTD; 1 papers
- IFNG (interferon gamma): score 0.30; CTD; 1 papers
- INS (insulin): score 0.30; CTD; 1 papers
- MTHFD1 (methylenetetrahydrofolate dehydrogenase, cyclohydrolase and formyltetrahydrofolate synthetase 1): score 0.30; CTD; 2 papers
- MTHFR (methylenetetrahydrofolate reductase): score 0.30; CTD; 1 papers
- NPY1R (neuropeptide Y receptor Y1): score 0.30; CTD; 1 papers
- PAX3 (paired box 3): score 0.30; CTD; 3 papers
- PRSS8 (serine protease 8): score 0.30; CTD; 1 papers
- PYY (peptide YY): score 0.30; CTD; 1 papers
- RRM1 (ribonucleotide reductase catalytic subunit M1): score 0.30; CTD; 1 papers
- CCL2 (C-C motif chemokine ligand 2): score 0.30; CTD; 0 papers
- SKI (SKI proto-oncogene): score 0.30; CTD; 1 papers
- TBXT (T-box transcription factor T): score 0.30; CTD; 0 papers
- ZIC2 (Zic family zinc finger 2): score 0.30; CTD; 1 papers
- SPINT2 (serine peptidase inhibitor, Kunitz type 2): score 0.30; CTD; 1 papers
- CECR2 (CECR2 histone acetyl-lysine reader): score 0.30; CTD; 1 papers
- GHRL (ghrelin and obestatin prepropeptide): score 0.30; CTD; 1 papers
- VANGL2 (VANGL planar cell polarity protein 2): score 0.30; CTD; 1 papers
- GRHL3 (grainyhead like transcription factor 3): score 0.30; CTD; 1 papers
- FUZ (fuzzy planar cell polarity protein): score 0.30; CTD; 0 papers
- VANGL1 (VANGL planar cell polarity protein 1): score 0.30; CTD; 2 papers
- ZIC5 (Zic family zinc finger 5): score 0.30; CTD; 1 papers

Disease: Iniencephaly
UMLS: C0152234
